Organism: Mus musculus
Source: Enrichr library MGI Mammalian Phenotype Level 4 2024
Set type: genes associated with a phenotype
Resource: http://www.informatics.jax.org/

Genes (50):
Ercc6l Hus1 Syf2 Rae1 Gcn1 Nbn Cdx2 Trp53 Mdm2 Grn Rb1 Hmgn1 Parp2 Trp53bp1 Tardbp Smc1a Rasa3 Sin3b Chek1 Mafb Tspyl2 Trem2 Cul4a Fancc Atm
Wee1 Col1a1 Pttg1 Cdc25a Kif18a Vcp Chmp2b Plk3 Chek2 TP53BP2 Ift122 Rnf168 Psme3 Cacybp Bub1 Mre11a Vsx2 Setd7 Sirt1 Bub3 Parp1 Cdkn1a Ptpn6 Bub1b Mbd4

Gene list: Abnormal Cell Cycle Checkpoint Function MP:0004045
